adult feeding behavior
Macaca mulatta, Gene Ontology annotations

Feeding behavior in a fully developed and mature organism.

Identifier: GO:0008343
Synonyms: adult feeding behaviour
Parent terms: is a feeding behavior; is a adult behavior
Aspect: biological process
Evidence codes: IBA biological aspect of ancestor; IEA electronic annotation; ISS sequence or structural similarity

Genes annotated directly (5):
- CARTPT (CART prepropeptide): involved in, IEA
- NPY (neuropeptide Y): involved in, ISS
- GHSR (growth hormone secretagogue receptor): involved in, IEA
- LEP (leptin): involved in, IEA; ISS
- AGRP (agouti related neuropeptide): involved in, IBA
